Gene set: GOBP_POSITIVE_REGULATION_OF_NUCLEAR_DIVISION
Species: Homo sapiens
Database: MSigDB 2026.2.Hs, GO biological process
Description: positive regulation of nuclear division
Exact source: GO:0051785

Members (52):
ESPL1, SKA1, DLGAP5, EREG, IGF2, IL1B, CDC20, CD28, PRDM9, PHIP, OOEP, INS, UBE2C, REDIC1, MAD1L1, SKA3, CUL3, RAD51AP1, IGF1, EDN1, TNF, PDGFB, NPM2, PLK1, EDN3,
AURKA, NUP62, DRD3, MAD2L1BP, MEIOSIN, ANAPC7, ANAPC5, INSR, DMRT1, PRAP1, BTC, STRA8, CDC23, SIRT2, RB1, TGFA, NUSAP1, NPR2, PLCB1, EPGN, NSMCE2, PDGFRB, CDC16, ANAPC11, IL1A,
LRP5, EGF
